microRNA set: KBTBD4
Species: Homo sapiens
Database: miEAA, miRTarBase mature

microRNAs (1):
hsa-miR-18a-3p
